# MP:0005264 glomerulosclerosis

Organism: Mus musculus
Source: Enrichr library MGI Mammalian Phenotype 2017
Set type: genes associated with a phenotype

Genes (50):
Nphs2, Col4a5, Ret, Itga1, THUMPD3-AS1, Grm1, Tns1, Tal1, Tk1, Wt1, INS, Mtss1, Lepr, Hprt1, Pik3c2a, Trpv1, Nfe2l2, Gne, Glis2, Golm1, Ccni, Pdgfb, Lyn, Gata5, Vegfa,
Hmox1, Rrm2b, Actn4, Arhgdia, Adm, Lcat, Prkdc, Tnfrsf13b, Pdgfrb, Cd2ap, Lep, Crim1, Abca1, Ccr1, Nos3, Magi2, REN, Cd1d1, Myh9, Fras1, Dkc1, Col4a3, Ptgs2, Col4a4, Gas6
